Organism: Homo sapiens
Source: miEAA, NPInter precursor

microRNAs (1):
hsa-mir-137

microRNA set: NONHSAG024320
